# Glycosaminoglycan biosynthesis - keratan sulfate

Organism: Homo sapiens
Source: miEAA, KEGG mature

microRNAs (294):
hsa-miR-6883-5p hsa-miR-98-5p hsa-miR-3652 hsa-miR-128-3p hsa-miR-6790-3p hsa-miR-373-5p hsa-miR-6849-3p hsa-miR-563 hsa-miR-5011-5p hsa-miR-888-5p hsa-miR-8079 hsa-miR-6808-5p hsa-miR-550a-3-5p hsa-miR-7851-3p hsa-miR-4476 hsa-miR-6799-5p hsa-miR-30a-5p hsa-miR-30d-5p hsa-miR-4430 hsa-miR-6729-5p hsa-miR-149-3p hsa-miR-367-5p hsa-miR-5006-3p hsa-miR-484 hsa-miR-891a-3p
hsa-miR-4728-5p hsa-miR-92b-3p hsa-miR-95-5p hsa-miR-124-3p hsa-miR-345-5p hsa-miR-3650 hsa-miR-3064-5p hsa-miR-6511a-5p hsa-miR-24-3p hsa-miR-575 hsa-miR-4432 hsa-miR-6720-5p hsa-miR-1273h-5p hsa-miR-6513-5p hsa-miR-568 hsa-miR-3658 hsa-miR-4696 hsa-miR-6509-3p hsa-miR-15a-5p hsa-miR-1227-3p hsa-miR-550b-2-5p hsa-miR-125b-5p hsa-miR-8059 hsa-miR-4712-3p hsa-miR-6785-5p
hsa-miR-1909-3p hsa-miR-3192-5p hsa-miR-378a-5p hsa-miR-7151-3p hsa-miR-103a-3p hsa-miR-760 hsa-miR-5693 hsa-miR-4646-5p hsa-miR-6791-3p hsa-miR-650 hsa-miR-6774-5p hsa-miR-4699-3p hsa-miR-4755-5p hsa-miR-6513-3p hsa-miR-4763-3p hsa-miR-4687-3p hsa-miR-4662b hsa-miR-1248 hsa-miR-1-3p hsa-miR-122-5p hsa-miR-424-5p hsa-miR-744-3p hsa-miR-129-2-3p hsa-miR-1470 hsa-miR-6499-3p
hsa-miR-5010-5p hsa-miR-6758-5p hsa-miR-6747-3p hsa-miR-6895-5p hsa-miR-497-5p hsa-miR-7111-5p hsa-miR-5698 hsa-miR-642a-5p hsa-miR-6501-5p hsa-miR-3125 hsa-miR-183-5p hsa-miR-32-5p hsa-miR-7856-5p hsa-miR-5688 hsa-miR-6504-5p hsa-miR-6779-5p hsa-miR-6722-3p hsa-miR-3612 hsa-miR-451b hsa-miR-6083 hsa-miR-5193 hsa-miR-7-2-3p hsa-miR-766-3p hsa-miR-6504-3p hsa-miR-6728-5p
hsa-miR-6859-5p hsa-miR-506-5p hsa-miR-1225-3p hsa-miR-125a-5p hsa-miR-6741-3p hsa-miR-5695 hsa-miR-7703 hsa-miR-4665-5p hsa-miR-204-5p hsa-miR-372-5p hsa-miR-3613-3p hsa-miR-92a-3p hsa-miR-505-5p hsa-miR-6876-5p hsa-miR-4423-5p hsa-miR-4667-3p hsa-miR-30b-5p hsa-miR-4490 hsa-miR-15b-5p hsa-miR-6870-5p hsa-miR-766-5p hsa-miR-637 hsa-miR-218-5p hsa-miR-490-3p hsa-miR-5581-5p
hsa-miR-1271-3p hsa-miR-6867-5p hsa-miR-6789-3p hsa-miR-363-3p hsa-miR-3919 hsa-miR-519d-5p hsa-miR-20a-5p hsa-miR-380-5p hsa-miR-583 hsa-miR-2467-5p hsa-miR-25-3p hsa-miR-450b-3p hsa-miR-3689c hsa-miR-4325 hsa-miR-455-3p hsa-miR-367-3p hsa-miR-661 hsa-miR-6893-5p hsa-miR-495-3p hsa-let-7c-5p hsa-miR-1275 hsa-miR-6889-3p hsa-miR-3135b hsa-miR-548l hsa-miR-335-5p
hsa-miR-3120-3p hsa-miR-6829-3p hsa-miR-1307-3p hsa-miR-4438 hsa-miR-595 hsa-miR-3189-3p hsa-miR-643 hsa-miR-940 hsa-miR-7-1-3p hsa-miR-4723-5p hsa-miR-30c-5p hsa-miR-125a-3p hsa-miR-4768-3p hsa-miR-615-3p hsa-miR-6838-5p hsa-miR-190a-3p hsa-miR-3973 hsa-miR-204-3p hsa-miR-508-5p hsa-miR-6773-5p hsa-miR-616-5p hsa-miR-96-5p hsa-miR-371b-5p hsa-miR-6852-5p hsa-miR-19a-3p
hsa-miR-6890-3p hsa-miR-4471 hsa-miR-19b-3p hsa-miR-4701-5p hsa-miR-4284 hsa-miR-548o-3p hsa-miR-640 hsa-miR-4782-5p hsa-miR-1292-5p hsa-miR-185-5p hsa-miR-4537 hsa-miR-4522 hsa-miR-3916 hsa-miR-384 hsa-miR-377-5p hsa-miR-1304-3p hsa-miR-4668-5p hsa-miR-504-3p hsa-miR-129-1-3p hsa-miR-619-5p hsa-miR-4257 hsa-miR-4306 hsa-miR-4772-3p hsa-miR-1207-5p hsa-miR-221-3p
hsa-miR-155-5p hsa-miR-1827 hsa-miR-18a-5p hsa-miR-6507-3p hsa-miR-7974 hsa-miR-6856-5p hsa-miR-590-3p hsa-miR-8070 hsa-miR-4726-3p hsa-miR-6792-5p hsa-miR-5089-5p hsa-miR-1910-3p hsa-miR-582-3p hsa-miR-26b-5p hsa-miR-2277-3p hsa-miR-4793-3p hsa-miR-4446-5p hsa-miR-769-3p hsa-miR-875-3p hsa-miR-6832-3p hsa-miR-6512-3p hsa-miR-1245a hsa-miR-3145-5p hsa-miR-5583-3p hsa-miR-4641
hsa-miR-181a-2-3p hsa-miR-4647 hsa-miR-4687-5p hsa-miR-4779 hsa-miR-3614-3p hsa-miR-1267 hsa-miR-3689b-3p hsa-miR-1281 hsa-miR-26a-5p hsa-miR-4698 hsa-miR-5571-3p hsa-miR-2467-3p hsa-miR-4525 hsa-miR-4649-5p hsa-miR-4297 hsa-miR-5186 hsa-miR-34a-5p hsa-miR-107 hsa-miR-6821-3p hsa-miR-4731-5p hsa-miR-4426 hsa-miR-6780a-5p hsa-miR-371a-5p hsa-miR-7975 hsa-miR-6128
hsa-miR-4639-3p hsa-miR-574-5p hsa-miR-195-5p hsa-miR-3689a-3p hsa-miR-5589-5p hsa-miR-143-5p hsa-miR-30b-3p hsa-miR-5588-3p hsa-miR-16-5p hsa-miR-6724-5p hsa-miR-4533 hsa-miR-324-3p hsa-miR-10a-3p hsa-miR-5706 hsa-miR-6516-5p hsa-miR-4252 hsa-miR-7106-5p hsa-miR-4486 hsa-miR-296-3p hsa-miR-4511 hsa-miR-1323 hsa-miR-6794-3p hsa-miR-4433a-3p hsa-miR-4676-5p hsa-miR-4312
hsa-miR-598-3p hsa-miR-6779-3p hsa-miR-30e-5p hsa-miR-4638-5p hsa-miR-6891-5p hsa-miR-1299 hsa-miR-6818-5p hsa-miR-516b-5p hsa-miR-4756-3p hsa-miR-6086 hsa-miR-3664-5p hsa-miR-6823-5p hsa-miR-550a-5p hsa-miR-635 hsa-miR-296-5p hsa-miR-625-5p hsa-miR-3173-3p hsa-miR-1233-3p hsa-miR-652-3p
